Respiratory gland progenitor cell, Olfactory neuroepithelium
Homo sapiens, CellMarker 2.0

Papers: Single cell analysis of olfactory neurogenesis and differentiation in adult humans. Nature neuroscience 2020 (PMID 32066986)
Tissue: Olfactory neuroepithelium
Condition: normal

Marker genes (2):
- SCGB1A1 (secretoglobin family 1A member 1): experiment (PMID 32066986)
- SOX9 (SRY-box transcription factor 9): experiment (PMID 32066986)
